# basal lamina

Organism: Caenorhabditis elegans
Source: WormBase anatomy annotations

Genes expressed here (8):
- cle-1 (Collagen alpha-1(XVIII) chain;Endostatin domain-containing protein;Fibronectin type-III domain-containing protein): WBPaper00004615
- epi-1 (Laminin-like protein epi-1): WBPaper00006014
- fbl-1 (Fibulin-1): WBPaper00028589 | partial, WBPaper00024609; WBPaper00024610
- fipr-4 (FIP (Fungus-Induced Protein) Related): WBPaper00064648
- idpa-3 (Glycine Rich Secreted Protein): WBPaper00064648
- mig-6 (Papilin): partial, WBPaper00033006
- nid-1 (Nidogen): WBPaper00003979
- spon-1 (Spondin-1): partial, WBPaper00032007

Identifier: WBbt:0005756
Parent terms: is a extracellular component; part of epithelial system
